Transcription factor: MTF1 (metal regulatory transcription factor 1)
Species: Homo sapiens
Database: ChEA3 tissue library, lung
Content: genes co-expressed with the factor in samples of this tissue

Co-expressed genes (300):
RP11-753C18.8, RP11-176H8.3, INKA2, RP11-488C13.1, GNL2, PABIR3, ZNF660, MRPL49P1, GCNA, H2AZP3, LCTL, RTP1, RP13-104F24.3, KDM2B, RPS23P6, VPS33B, KARS1P3, RP11-6J24.3, HDAC6, CHCHD5, RP11-483G21.3, AIPL1, ZNF763, KRTAP9-6, CH507-9B2.9,
HTR7P1, RABL2B, RPL29P25, TERF1P5, ZNF611, HAVCR2, TRIM63, YPEL1, ASB11, GRIK1, ZNF148, KCNJ11, OAZ2, GPRASP3, ARID3B, SAC3D1, RPL26P37, ELOCP33, OSGEP, DDX51, CBX4, WFDC8, CACNB3, CASP9, SPATA31A7,
CTD-2063L20.1, CTXND1, NCKAP5, RP11-162A23.5, ART3, GINS4, KCTD18, GAL3ST1, ZCCHC9, THNSL1, AC092933.4, AC005752.10, SLC13A1, PRSS27, KHDC1, ZNF554, PANO1, FRMPD1, CCDC62, AC009967.3, RP11-796G6.1, MINDY2, RP11-32B5.1, IMP4, TNFRSF13B,
PACSIN3, SLC35G5, BCL2L14, AACS, AQP6, RPL21P106, CDC42EP2, DNAJC5B, MYO18A, RP11-77H9.1, MSH5, MSS51, IAPP, NPAT, TMEM44, ZNF724, AC016582.2, AC022210.2, PDILT, HSPD1P6, RP11-270M14.1, FBXL8, LAT2, STX7, AC025335.1,
BST1, HCAR1, ZNF347, LY6G5B, LRRC25, BCLAF3, ZNF431, KIF17, ZNF962P, RPAIN, HMGB1P39, RPL24P2, RP11-451M19.2, GRAMD4P3, RAB42, C2orf15, RP11-566K19.12, AC016712.1, CDK19, CLCN3P1, ZNF283, RPL21P126, SLC35A3, ZNF70, AP000347.2,
ZFP82, SLC6A16, AUNIP, P3H4, CREG2, NT5DC3, ACTR1A, EBPL, KLHL25, TMEM220, NLRX1, FRG2, RP11-731J8.1, RP1-228H13.1, KLHL35, DNAJC5G, GALNT6, CCDC38, SIRPB2, NOM1, RPL13AP3, RPL15P2, CTC-559E9.6, TSEN54, E2F3P2,
SLU7, RANBP3, DDB2, GGA1, AC005154.7, G6PC2, USP13, NAIF1, DNAJC28, CLDN16, PRORSD1P, PSMD10P2, FKBP2, RETREG2, CHST9, RP11-209M4.1, USP29, C1QTNF2, LIX1, CTD-2542C24.2, APAF1, RP11-248J23.5, EXOC3L2, CAPRIN2, AC136616.1,
SVOP, ZNF599, HAP1, VKORC1L1, CEP112, ODAPH, FEM1A, AC110926.4, COG5, AGBL4, RDH13, LACTB, AMPD3, EXOC8, CORO2A, DDO, CMC4, TREML2, GGT5, POLR2J2, CYP1A2, RP11-382D8.5, ZNF689, PLK3, RBM20,
ZNF101, PILRA, LRRC37A17P, HSFY2, FDXACB1, ZNF275, CLN3, VRK3, SSX1, CMBL, FNDC4, IVD, ACP7, PRELID3A, TTLL2, NFKBID, CASQ2, NIPAL1, CLHC1, CYB5R2, ACBD7, RRAS, PLEKHM1, LHFPL5, RP11-531F16.3,
ANKDD1A, RP11-234A1.1, RP11-305B6.1, TMEM186, PDXP, DENND1A, ZNF235, ALG9, LCAT, C3AR1, NCF1, NCF1C, GPR84, MPV17L, TNFAIP6, UEVLD, TNNT2, PIGW, PAFAH2, NDEL1, FGR, MOB3A, LIPN, CCDC28A-AS1, LRRC57,
ACAN, NCOR1, KRABD3, GS1-309P15.4, SLC2A6, SESN2, HCK, PIK3AP1, POLM, SPRYD4, ZNF613, BCL2L11, CD300C, SLC25A16, CCDC74BP1, ARHGAP33, EHD4, MLKL, RIPK2, DENND5B, HOGA1, RP11-574F21.3, NCF1B, SLAMF6, SPOP,
P2RX7, TMPRSS12, ZBTB43, PCSK7, RMND5B, LRTM2, CD72, CCL20, WDR24, TNF, RP11-492M23.2, PTAFR, ZNF8, CCRL2, BCL2A1, PPARG, TREM1, SNX10, TMEM127, ZNF430, FTLP3, PDZD7, SECTM1, SHE, ALDH2
